Organism: Homo sapiens
Source: miEAA, GO Annotations indirect mature

microRNAs (416):
hsa-let-7a-3p, hsa-let-7b-3p, hsa-let-7b-5p, hsa-let-7c-3p, hsa-let-7e-5p, hsa-let-7f-1-3p, hsa-let-7f-2-3p, hsa-miR-1-3p, hsa-miR-101-3p, hsa-miR-103a-3p, hsa-miR-106a-5p, hsa-miR-106b-5p, hsa-miR-1185-1-3p, hsa-miR-1185-2-3p, hsa-miR-1206, hsa-miR-1224-3p, hsa-miR-1227-3p, hsa-miR-1229-3p, hsa-miR-1233-5p, hsa-miR-1234-3p, hsa-miR-1236-3p, hsa-miR-1237-5p, hsa-miR-1238-5p, hsa-miR-124-3p, hsa-miR-1245b-3p,
hsa-miR-1247-3p, hsa-miR-1270, hsa-miR-1271-3p, hsa-miR-1273h-5p, hsa-miR-1281, hsa-miR-1285-3p, hsa-miR-1288-5p, hsa-miR-1296-3p, hsa-miR-1297, hsa-miR-1298-3p, hsa-miR-1304-3p, hsa-miR-1343-3p, hsa-miR-142-5p, hsa-miR-144-3p, hsa-miR-148b-3p, hsa-miR-149-3p, hsa-miR-149-5p, hsa-miR-150-5p, hsa-miR-155-5p, hsa-miR-1587, hsa-miR-15a-5p, hsa-miR-15b-5p, hsa-miR-16-1-3p, hsa-miR-16-5p, hsa-miR-17-5p,
hsa-miR-1825, hsa-miR-1827, hsa-miR-186-3p, hsa-miR-186-5p, hsa-miR-187-3p, hsa-miR-18a-3p, hsa-miR-190a-3p, hsa-miR-1910-3p, hsa-miR-1911-3p, hsa-miR-1913, hsa-miR-192-5p, hsa-miR-193b-3p, hsa-miR-195-3p, hsa-miR-195-5p, hsa-miR-196a-3p, hsa-miR-196a-5p, hsa-miR-198, hsa-miR-199a-5p, hsa-miR-199b-5p, hsa-miR-19a-3p, hsa-miR-19b-3p, hsa-miR-20a-3p, hsa-miR-20a-5p, hsa-miR-20b-5p, hsa-miR-2113,
hsa-miR-2117, hsa-miR-214-5p, hsa-miR-215-5p, hsa-miR-217-5p, hsa-miR-221-5p, hsa-miR-222-3p, hsa-miR-2276-3p, hsa-miR-23a-5p, hsa-miR-23b-5p, hsa-miR-2467-3p, hsa-miR-26a-5p, hsa-miR-26b-5p, hsa-miR-27b-3p, hsa-miR-296-3p, hsa-miR-302a-3p, hsa-miR-302b-3p, hsa-miR-302c-3p, hsa-miR-302d-3p, hsa-miR-302e, hsa-miR-30a-3p, hsa-miR-30b-3p, hsa-miR-30c-1-3p, hsa-miR-30c-2-3p, hsa-miR-30c-5p, hsa-miR-30d-3p,
hsa-miR-30e-3p, hsa-miR-3121-3p, hsa-miR-3122, hsa-miR-3133, hsa-miR-3154, hsa-miR-3160-5p, hsa-miR-3163, hsa-miR-3164, hsa-miR-3176, hsa-miR-3187-3p, hsa-miR-3187-5p, hsa-miR-3190-5p, hsa-miR-320a-3p, hsa-miR-320e, hsa-miR-323a-5p, hsa-miR-324-3p, hsa-miR-328-5p, hsa-miR-329-5p, hsa-miR-339-5p, hsa-miR-340-5p, hsa-miR-34a-3p, hsa-miR-34b-3p, hsa-miR-3609, hsa-miR-3611, hsa-miR-3612,
hsa-miR-3613-3p, hsa-miR-3614-5p, hsa-miR-3620-5p, hsa-miR-3662, hsa-miR-3663-5p, hsa-miR-3668, hsa-miR-3678-3p, hsa-miR-3689a-3p, hsa-miR-3689b-3p, hsa-miR-3689c, hsa-miR-372-3p, hsa-miR-373-3p, hsa-miR-376a-5p, hsa-miR-377-3p, hsa-miR-377-5p, hsa-miR-378a-3p, hsa-miR-378a-5p, hsa-miR-378b, hsa-miR-378c, hsa-miR-378d, hsa-miR-378e, hsa-miR-378f, hsa-miR-378g, hsa-miR-378h, hsa-miR-378i,
hsa-miR-381-3p, hsa-miR-382-5p, hsa-miR-3913-5p, hsa-miR-3922-3p, hsa-miR-3924, hsa-miR-3929, hsa-miR-3937, hsa-miR-3942-3p, hsa-miR-3945, hsa-miR-410-3p, hsa-miR-422a, hsa-miR-424-5p, hsa-miR-4252, hsa-miR-4257, hsa-miR-4265, hsa-miR-4277, hsa-miR-4296, hsa-miR-4300, hsa-miR-4322, hsa-miR-4326, hsa-miR-433-3p, hsa-miR-4429, hsa-miR-4433a-3p, hsa-miR-4434, hsa-miR-4435,
hsa-miR-4438, hsa-miR-4447, hsa-miR-4465, hsa-miR-4468, hsa-miR-4472, hsa-miR-4474-5p, hsa-miR-4477a, hsa-miR-4478, hsa-miR-4481, hsa-miR-4488, hsa-miR-4492, hsa-miR-4498, hsa-miR-4505, hsa-miR-450a-1-3p, hsa-miR-4514, hsa-miR-4516, hsa-miR-4531, hsa-miR-4536-3p, hsa-miR-455-3p, hsa-miR-4645-3p, hsa-miR-4645-5p, hsa-miR-4648, hsa-miR-4649-3p, hsa-miR-4654, hsa-miR-4656,
hsa-miR-4659a-3p, hsa-miR-4659b-3p, hsa-miR-4663, hsa-miR-4666a-3p, hsa-miR-4673, hsa-miR-4675, hsa-miR-4684-5p, hsa-miR-4692, hsa-miR-4697-5p, hsa-miR-4701-5p, hsa-miR-4722-5p, hsa-miR-4728-3p, hsa-miR-4728-5p, hsa-miR-4741, hsa-miR-4745-5p, hsa-miR-4753-3p, hsa-miR-4755-3p, hsa-miR-4758-5p, hsa-miR-4761-3p, hsa-miR-4768-3p, hsa-miR-4769-5p, hsa-miR-4773, hsa-miR-4781-3p, hsa-miR-4786-5p, hsa-miR-4789-5p,
hsa-miR-4793-3p, hsa-miR-4796-3p, hsa-miR-484, hsa-miR-485-3p, hsa-miR-485-5p, hsa-miR-487a-3p, hsa-miR-493-3p, hsa-miR-497-5p, hsa-miR-5001-5p, hsa-miR-5007-3p, hsa-miR-501-5p, hsa-miR-5010-3p, hsa-miR-5011-5p, hsa-miR-503-5p, hsa-miR-505-3p, hsa-miR-506-5p, hsa-miR-508-5p, hsa-miR-5094, hsa-miR-5100, hsa-miR-514a-3p, hsa-miR-514b-3p, hsa-miR-517a-3p, hsa-miR-517b-3p, hsa-miR-517c-3p, hsa-miR-5189-5p,
hsa-miR-519d-3p, hsa-miR-520a-3p, hsa-miR-520b-3p, hsa-miR-520c-3p, hsa-miR-520d-3p, hsa-miR-520e-3p, hsa-miR-520f-3p, hsa-miR-520g-3p, hsa-miR-520h, hsa-miR-526b-3p, hsa-miR-539-3p, hsa-miR-539-5p, hsa-miR-541-3p, hsa-miR-543, hsa-miR-544a, hsa-miR-548ae-3p, hsa-miR-548ah-3p, hsa-miR-548ah-5p, hsa-miR-548aj-3p, hsa-miR-548am-3p, hsa-miR-548aq-3p, hsa-miR-548av-3p, hsa-miR-548c-3p, hsa-miR-548g-3p, hsa-miR-548j-3p,
hsa-miR-548s, hsa-miR-548x-3p, hsa-miR-550a-3-5p, hsa-miR-550a-5p, hsa-miR-551b-5p, hsa-miR-5582-3p, hsa-miR-5586-3p, hsa-miR-5586-5p, hsa-miR-5590-3p, hsa-miR-562, hsa-miR-5683, hsa-miR-5689, hsa-miR-5690, hsa-miR-5692a, hsa-miR-5694, hsa-miR-5697, hsa-miR-5703, hsa-miR-574-3p, hsa-miR-577, hsa-miR-578, hsa-miR-5787, hsa-miR-584-3p, hsa-miR-588, hsa-miR-590-3p, hsa-miR-597-3p,
hsa-miR-6072, hsa-miR-6083, hsa-miR-6086, hsa-miR-6089, hsa-miR-612, hsa-miR-6131, hsa-miR-615-3p, hsa-miR-620, hsa-miR-622, hsa-miR-642a-3p, hsa-miR-642b-3p, hsa-miR-6499-3p, hsa-miR-650, hsa-miR-6500-3p, hsa-miR-6503-3p, hsa-miR-6505-3p, hsa-miR-6511a-5p, hsa-miR-6512-3p, hsa-miR-6513-5p, hsa-miR-6514-3p, hsa-miR-6516-5p, hsa-miR-654-5p, hsa-miR-655-5p, hsa-miR-660-3p, hsa-miR-661,
hsa-miR-665, hsa-miR-6720-5p, hsa-miR-6730-3p, hsa-miR-6731-5p, hsa-miR-6732-3p, hsa-miR-6741-5p, hsa-miR-6742-3p, hsa-miR-6746-5p, hsa-miR-6748-5p, hsa-miR-6758-3p, hsa-miR-6759-5p, hsa-miR-6769a-5p, hsa-miR-6769b-5p, hsa-miR-6770-5p, hsa-miR-6776-5p, hsa-miR-6778-3p, hsa-miR-6778-5p, hsa-miR-6779-5p, hsa-miR-6780a-3p, hsa-miR-6780a-5p, hsa-miR-6783-3p, hsa-miR-6785-5p, hsa-miR-6788-5p, hsa-miR-6790-3p, hsa-miR-6791-3p,
hsa-miR-6795-5p, hsa-miR-6796-5p, hsa-miR-6799-5p, hsa-miR-6807-3p, hsa-miR-6807-5p, hsa-miR-6808-5p, hsa-miR-6809-3p, hsa-miR-6811-3p, hsa-miR-6820-3p, hsa-miR-6821-3p, hsa-miR-6829-3p, hsa-miR-6829-5p, hsa-miR-6835-3p, hsa-miR-6838-5p, hsa-miR-6843-3p, hsa-miR-6848-3p, hsa-miR-6849-3p, hsa-miR-6852-5p, hsa-miR-6860, hsa-miR-6861-5p, hsa-miR-6875-3p, hsa-miR-6878-5p, hsa-miR-6881-3p, hsa-miR-6883-5p, hsa-miR-6884-5p,
hsa-miR-6885-5p, hsa-miR-6887-5p, hsa-miR-6890-3p, hsa-miR-6891-3p, hsa-miR-6893-5p, hsa-miR-7-5p, hsa-miR-7106-5p, hsa-miR-7107-5p, hsa-miR-7109-5p, hsa-miR-7111-3p, hsa-miR-7151-3p, hsa-miR-7158-5p, hsa-miR-7159-3p, hsa-miR-7160-5p, hsa-miR-7162-3p, hsa-miR-762, hsa-miR-766-3p, hsa-miR-7703, hsa-miR-7849-3p, hsa-miR-7850-5p, hsa-miR-7977, hsa-miR-8055, hsa-miR-8073, hsa-miR-8077, hsa-miR-8085,
hsa-miR-876-3p, hsa-miR-877-3p, hsa-miR-887-5p, hsa-miR-888-3p, hsa-miR-890, hsa-miR-892c-5p, hsa-miR-922, hsa-miR-92a-2-5p, hsa-miR-92a-3p, hsa-miR-93-5p, hsa-miR-939-3p, hsa-miR-940, hsa-miR-942-3p, hsa-miR-98-3p, hsa-miR-99a-3p, hsa-miR-99a-5p

microRNA set: mitotic spindle microtubule (GO:1990498)
